# HTR3A

Organism: Homo sapiens
Source: Enrichr library BioPlex 2017
Set type: proteins that physically interact with the named protein or belong to its complex
Resource: http://bioplex.hms.harvard.edu/

Genes (97):
- PIGG (phosphatidylinositol glycan anchor biosynthesis class G (EMM blood group))
- DPY19L4 (dpy-19 like 4)
- FURIN (furin, paired basic amino acid cleaving enzyme)
- TMEM67 (transmembrane protein 67)
- CHRNA3 (cholinergic receptor nicotinic alpha 3 subunit)
- SGCB (sarcoglycan beta)
- APOL2 (apolipoprotein L2)
- ABHD14A (abhydrolase domain containing 14A)
- ABCA2 (ATP binding cassette subfamily A member 2)
- ST7 (suppression of tumorigenicity 7)
- CLPTM1 (CLPTM1 regulator of GABA type A receptor forward trafficking)
- SPPL3 (signal peptide peptidase like 3)
- GPAA1 (glycosylphosphatidylinositol anchor attachment 1)
- CRELD1 (CRELD disulfide isomerase 1)
- FITM2 (fat storage inducing transmembrane protein 2)
- OCA2 (OCA2 melanosomal transmembrane protein)
- TMX4 (thioredoxin related transmembrane protein 4)
- COA1 (cytochrome c oxidase assembly factor 1)
- ALG8 (ALG8 alpha-1,3-glucosyltransferase)
- TSPAN15 (tetraspanin 15)
- LRP12 (LDL receptor related protein 12)
- TMEM63A (transmembrane protein 63A)
- H1-2 (H1.2 linker histone, cluster member)
- TMEM186 (transmembrane protein 186)
- EGFR (epidermal growth factor receptor)
- ATP2B4 (ATPase plasma membrane Ca2+ transporting 4)
- PCNX3 (pecanex 3)
- TAP2 (transporter 2, ATP binding cassette subfamily B member)
- C1GALT1C1 (C1GALT1 specific chaperone 1)
- SYVN1 (synoviolin 1)
- CNNM1 (cyclin and CBS domain divalent metal cation transport mediator 1)
- NLGN2 (neuroligin 2)
- GLT8D1 (glycosyltransferase 8 domain containing 1)
- ERMP1 (endoplasmic reticulum metallopeptidase 1)
- GP1BB (glycoprotein Ib platelet subunit beta)
- EBP (EBP cholestenol delta-isomerase)
- ATG9A (autophagy related 9A)
- PANX1 (pannexin 1)
- PIGO (phosphatidylinositol glycan anchor biosynthesis class O)
- PTRH2 (peptidyl-tRNA hydrolase 2)
- ALG9 (ALG9 alpha-1,2-mannosyltransferase)
- GRAMD1B (GRAM domain containing 1B)
- TMEM59L (transmembrane protein 59 like)
- UGT3A2 (UDP glycosyltransferase family 3 member A2)
- DSE (dermatan sulfate epimerase)
- NETO2 (neuropilin and tolloid like 2)
- C6orf89 (chromosome 6 open reading frame 89)
- ATP2B2 (ATPase plasma membrane Ca2+ transporting 2)
- SLC41A3 (solute carrier family 41 member 3)
- BSCL2 (BSCL2 lipid droplet biogenesis associated, seipin)
- TPST2 (tyrosylprotein sulfotransferase 2)
- ITPRIP (inositol 1,4,5-trisphosphate receptor interacting protein)
- TTC17 (tetratricopeptide repeat domain 17)
- TMEM39A (transmembrane protein 39A)
- LEMD2 (LEM domain nuclear envelope protein 2)
- FUT8 (fucosyltransferase 8)
- GRAMD1A (GRAM domain containing 1A)
- POMT1 (protein O-mannosyltransferase 1)
- RHBDD3 (rhomboid domain containing 3)
- SPPL2B (signal peptide peptidase like 2B)
- GJA1 (gap junction protein alpha 1)
- SLC47A1 (solute carrier family 47 member 1)
- C1QL1 (complement C1q like 1)
- SLC29A1 (solute carrier family 29 member 1 (Augustine blood group))
- TUSC3 (tumor suppressor candidate 3)
- LMBR1 (limb development membrane protein 1)
- GRID1 (glutamate ionotropic receptor delta type subunit 1)
- ATP6V0A1 (ATPase H+ transporting V0 subunit a1)
- FAM241B (family with sequence similarity 241 member B)
- WLS (Wnt ligand secretion mediator)
- HLA-C (major histocompatibility complex, class I, C)
- TMTC3 (transmembrane O-mannosyltransferase targeting cadherins 3)
- POMT2 (protein O-mannosyltransferase 2)
- DHFR2 (dihydrofolate reductase 2)
- DIPK1A (divergent protein kinase domain 1A)
- SLC12A2 (solute carrier family 12 member 2)
- EXTL3 (exostosin like glycosyltransferase 3)
- ABHD3 (abhydrolase domain containing 3, phospholipase)
- GJC1 (gap junction protein gamma 1)
- LRRC8E (leucine rich repeat containing 8 VRAC subunit E)
- MOSPD2 (motile sperm domain containing 2)
- SQSTM1 (sequestosome 1)
- C1QL4 (complement C1q like 4)
- SIDT2 (SID1 transmembrane family member 2)
- GPX8 (glutathione peroxidase 8 (putative))
- ABCA7 (ATP binding cassette subfamily A member 7)
- LMF2 (lipase maturation factor 2)
- LRRC8C (leucine rich repeat containing 8 VRAC subunit C)
- HLA-DOA (major histocompatibility complex, class II, DO alpha)
- GPM6A (glycoprotein M6A)
- ATP8B2 (ATPase phospholipid transporting 8B2)
- ABCA3 (ATP binding cassette subfamily A member 3)
- MARCHF6 (membrane associated ring-CH-type finger 6)
- LRRC8D (leucine rich repeat containing 8 VRAC subunit D)
- PLPPR3 (phospholipid phosphatase related 3)
- LRRC8A (leucine rich repeat containing 8 VRAC subunit A)
- RNF130 (ring finger protein 130)
